# BATATASIN III

Organism: Homo sapiens
Source: Probes & Drugs

Targets (8):
- GABRA1 (gamma-aminobutyric acid type A receptor subunit alpha1): cellular pActivity 4.17
- GABRA2 (gamma-aminobutyric acid type A receptor subunit alpha2): cellular pActivity 4.09
- GABRA3 (gamma-aminobutyric acid type A receptor subunit alpha3): cellular pActivity 4.17
- GABRB2 (gamma-aminobutyric acid type A receptor subunit beta2): cellular pActivity 4.17
- GABRB3 (gamma-aminobutyric acid type A receptor subunit beta3): cellular pActivity 4.17
- GABRG2 (gamma-aminobutyric acid type A receptor subunit gamma2): cellular pActivity 4.17
- LTA4H (leukotriene A4 hydrolase): biochemical pActivity 5.77
- PNLIP (pancreatic lipase): biochemical pActivity 4.83
